DIDANOSINE
Homo sapiens, DGIdb

Targets (14):
- ADK (adenosine kinase): NCI
- AR (androgen receptor): DTC
- BDNF (brain derived neurotrophic factor): NCI
- CYP1A2 (cytochrome P450 family 1 subfamily A member 2): DTC
- CYP2C19 (cytochrome P450 family 2 subfamily C member 19): DTC
- CYP2C9 (cytochrome P450 family 2 subfamily C member 9): DTC
- CYP2D6 (cytochrome P450 family 2 subfamily D member 6 (gene/pseudogene)): DTC
- CYP3A4 (cytochrome P450 family 3 subfamily A member 4): DTC
- ERVW-4 (endogenous retrovirus group W member 4): inhibitor; ChEMBL
- IL2RA (interleukin 2 receptor subunit alpha): NCI
- NT5C2 (5'-nucleotidase, cytosolic II): PharmGKB
- TNF (tumor necrosis factor): NCI
- TNFRSF1B (TNF receptor superfamily member 1B): NCI
- XDH (xanthine dehydrogenase): PharmGKB
